Organism: Canis lupus familiaris
Source: Gene Ontology annotations
Aspect: biological process
Evidence codes: IBA biological aspect of ancestor; IEA electronic annotation

Genes annotated directly (2):
- OPN5 (opsin 5): involved in, IBA; IEA
- OPN4 (opsin 4): involved in, IBA; IEA

Genes annotated directly: involved in, IBA (6):
CABP4, CABP5, GPR21, GPR52, GPR88, OPN3

Genes annotated directly: involved in, IEA; IBA (4):
- OPN1LW (opsin 1, long wave sensitive)
- OPN1SW (opsin 1, short wave sensitive)
- RGR (retinal G protein coupled receptor)
- RHO (rhodopsin)

Further genes annotated to more specific terms (5):
GNAQ, GNAT2, PDE6C, GNAT3, GNAT1

GO term: phototransduction
The sequence of reactions within a cell required to convert absorbed photons into a molecular signal.
Identifier: GO:0007602
Parent terms: is a signal transduction; is a detection of light stimulus
Child terms with annotated genes: phototransduction, visible light (6); phototransduction, UV (1); G protein-coupled opsin signaling pathway (4)
